GO term: GDP metabolic process
Species: Rattus norvegicus
Database: Gene Ontology annotations
Description: The chemical reactions and pathways involving GDP, guanosine 5'-diphosphate.
Identifier: GO:0046710
Synonyms: GDP metabolism
Parent terms: is a purine ribonucleotide metabolic process; is a purine ribonucleoside diphosphate metabolic process
Child terms with annotated genes: GDP biosynthetic process (1); GDP catabolic process (2)
Aspect: biological process
Evidence codes: IEA electronic annotation

Genes annotated directly (1):
- Dlgap2 (DLG associated protein 2): involved in, IEA

Further genes annotated to more specific terms (3):
- Entpd4 (ectonucleoside triphosphate diphosphohydrolase 4)
- Guk1 (guanylate kinase 1)
- Nudt18 (nudix hydrolase 18)
